Organism: Homo sapiens
Source: Enrichr library Rummagene signatures
Set type: gene sets mined from supplementary tables of open-access papers
Resource: https://rummagene.com/

Labelled up (77):
C8orf44-SGK3 DLL4 ELOB FOXP2 FZD8 HAS3 HGF HSPA9 HYAL2 INS LARP1 LTBP1 MAPK12 NANOS1 NCK2 NKX2-2 NR0B1 NXPH3 PCBP3 PEX14 PFN1 PHB2 PHGDH PIN1 POLR2E
POMC PPP1CA PPP4C PRKG1 PSMC2 PSMD4 PSME1 RAB26 RGMA RHOD RORB RPL11 RPL26 RPL26L1 RPL31 RPL4 RPS14 RPS21 RPS6KA5 RUNX1T1 SERPINE2 SF3B4 SGK3 SLC61A1 SLC7A7
SLIRP SLIT3 SNAI2 SSBP3 SUSD4 SYT11 TAF9 TBL1X TBL1Y TCEAL1 TIMM13 TNFSF13 TRAPPC5 TRIM6 TRIM7 TSPYL2 URM1 USP2 VARS1 VWC2L YBX1 ZCCHC12 ZCCHC18 ZFP36L2 ZFR2
ZNF385A ZNF418

Gene list: PMC6547541-13059 2019 1713 MOESM2 ESM.xlsx-Betw UP-Unnamed 27
Study: PMC6547541
